Transcription factor: CEBPB (CCAAT enhancer binding protein beta)
Species: Homo sapiens
Database: DoRothEA
Confidence scale: A (highest, curated) to E (lowest, predicted from motifs or co-expression)

Confidence A, negative mode of regulation (2):
- CYP19A1 (cytochrome P450 family 19 subfamily A member 1)
- GFER (growth factor, augmenter of liver regeneration)

Confidence A, positive mode of regulation (40):
- ABCB1 (ATP binding cassette subfamily B member 1)
- ADM (adrenomedullin)
- ALB (albumin)
- ASNS (asparagine synthetase (glutamine-hydrolyzing))
- BCL2L1 (BCL2 like 1)
- CDKN1A (cyclin dependent kinase inhibitor 1A)
- CRP (C-reactive protein)
- CSF3R (colony stimulating factor 3 receptor)
- CSH2 (chorionic somatomammotropin hormone 2)
- CSRP1 (cysteine and glycine rich protein 1)
- CXCL8 (C-X-C motif chemokine ligand 8)
- F8 (coagulation factor VIII)
- FASLG (Fas ligand)
- FOS (Fos proto-oncogene, AP-1 transcription factor subunit)
- FURIN (furin, paired basic amino acid cleaving enzyme)
- GADD45G (growth arrest and DNA damage inducible gamma)
- HP (haptoglobin)
- IGF2 (insulin like growth factor 2)
- IL10 (interleukin 10)
- IL12B (interleukin 12B)
- IL1B (interleukin 1 beta)
- IL24 (interleukin 24)
- IL3 (interleukin 3)
- IL4 (interleukin 4)
- IL5 (interleukin 5)
- IL6 (interleukin 6)
- INSR (insulin receptor)
- PRL (prolactin)
- PTGS2 (prostaglandin-endoperoxide synthase 2)
- S100A9 (S100 calcium binding protein A9)
- SAA1 (serum amyloid A1)
- SAA2 (serum amyloid A2)
- SFTPD (surfactant protein D)
- SLC10A1 (solute carrier family 10 member 1)
- SLC19A1 (solute carrier family 19 member 1)
- STAR (steroidogenic acute regulatory protein)
- TNF (tumor necrosis factor)
- TNFAIP6 (TNF alpha induced protein 6)
- TOP1 (DNA topoisomerase I)
- XBP1 (X-box binding protein 1)
